Organism: Homo sapiens
Source: Harmonizome dataset HuGE Navigator Gene-Phenotype Associations
Set type: phenotype
Association: gene-phenotype associations by automated GWAS curation
Measurement: genetic association by text-mining

Genes (353):
KIR2DS3, IL13RA2, ERCC2, VEGFD, ACE, TLR2, KIR3DS1, KIR2DS1, PECAM1, F13B, CDH13, CNR1, AGTR2, EDIL3, FGFR4, CSF1, STOX1, ESR2, ENPP1, VEGFA, CCL2, VAMP8, MMP3, MMP7, ADRB2,
MTHFD1, DEFA5, NQO1, COL1A1, HLA-C, IL4R, TAP1, KIR2DL4, KIR2DL1, LNPEP, TLR3, UTS2, GLRX, CSF3, HLA-DQB1, ERAP2, IL1RN, ERAP1, FOXP3, AGTR1, CYP1A1, CFI, FASLG, NR1H3, LEP,
HTR2A, DBH, IL12A, H19, KDR, CRHBP, PLAT, ADRB3, MMP19, CXCL8, CRHR2, FABP2, HLA-DPA1, FGF2, COL4A3, F2, HBEGF, LVRN, ACTG2, SOD2, COL1A2, FN1, CRP, NR2F1, XRCC1,
AGT, IGF2R, HLA-DQA1, PRCP, ACVRL1, KIR2DL3, HSPA1B, NOS3, KLRD1, INS, FSHR, IL6, EDN1, TLR1, CXCR1, PTGER2, LTA, IL33R, IL1R1, F3, GSTZ1, FTO, SEMA6A, COL4A6, RASA1,
MMP11, IL18BP, SERPINE1, COL3A1, MPO, TLR5, VCAN, ANGPT1, GSTT1, LGALS13, ANG, MTR, AGER, IL10, TSHR, CCR2, PROS1, ADM, PON1, MMP17, LRP8, THBS1, ADD1, TBXAS1, APOA1,
CYP19A1, IL2, TIMP2, NOS2, AQP2, ROCK2, LIPC, NPPA, IL3, VDR, MCPH1, MMP12, IGF1R, RIOK2, GP1BA, MTHFR, XRCC3, ADIPOQ, IGF1, TNFRSF1A, KIR3DP1, HLA-A, SELE, JAK2, IL1R2,
FLT1, CAPN10, KRT18P16, HMOX1, IL4, RGS2, VWF, SOD3, ATM, SLC22A5, HSPG2, ECE1, TNFRSF1B, HP, LAMA1, KIR2DS5, LYZ, NR1H2, ITGA2B, HSPA1L, ENG, MMP2, IL12RB2, ACVR2A, PTGS2,
PDGFB, IL10RA, EPHX1, NPY, PTGER1, LAMC1, IFNG, MMP16, APOB, MMP10, F11, EGF, MMP15, ELN, REN, IL9, VEGFB, SCNN1B, HLA-G, FGF4, KIR2DP1, KIR2DS2, PAPPA, INHBB, F12,
CLU, TGFB1, COL5A2, MGP, CX3CR1, COL5A1, CFH, FGF1, IGF2, GJB2, IL18, CD55, NR3C2, CSF2, IL2RA, THBD, PLAU, EDNRA, INHA, SOD1, APOC3, MIF, ESR1, F7, TIMP1,
SERPINA1, DEFB1, ACOX2, HSPA1A, IL12B, MMP8, PAFAH1B1, MMP9, IL1B, ICOS, PIGF, PROC, LPL, CRHR1, TNF, IRS1, MMP1, TLR9, FAS, ITGB3, HIF1A, TGFBR1, HLA-B, MMP13, IL13,
IL6R, IL5, DLAT, CXCR2, CTLA4, GRK4, LPA, DRD4, PDGFC, KIR2DL2, GSTM1, LEPR, KIR3DL1, NOD2, IL1RAPL1, IFNGR2, NPPB, CETP, TNFSF13B, HLA-E, PRKDC, SLC9A3, ST8SIA4, CD14, HLA-DRB1,
TLR6, PTGS1, AR, DDAH1, APEX1, CCR5, KIR2DS4, CD28, ANGPT2, DHFR, PTGER4, ICAM1, INSR, GLO1, SPARC, TAP2, APOE, FCGR2B, HSD3B1, TLR4, COL4A5, GNB3, ANXA5, PPARA, TH,
SERPINC1, HSD3B2, COL4A1, PTGER3, IDO1, VEGFC, PPARG, COL4A2, PLAUR, TGFA, LIPE, FLT4, ITGA2, MBL2, CYP17A1, KIR3DL3, SELP, OXTR, GJA4, PGF, IL9R, NPR1, HADHA, LTF, PWAR1,
IL12RB1, IFNGR1, IL5RA, F5, TGFBR2, MTRR, COMT, CPB2, IL1A, KRT18P42, THBS4, COL4A4, KIR3DL2, SELENOS, MMP14, HPGD, THPO, TNR, FGB, F13A1, ABCB1, TNFRSF11B, CYP11B2, KIR2DL5A, DIO1,
GSTP1, NFKB1, IL3RA

Set: Pre-Eclampsia
A hypertension occurring during pregnancy characterized by large amounts of protein in the urine (proteinuria) and edema, usually by the last trimester of pregnancy. (Human Disease Ontology, DOID_10591)
